Organism: Danio rerio
Source: Alliance of Genome Resources disease annotations
Evidence codes: IEA electronic annotation

Associated genes (2):
- nipbla (NIPBL cohesin loading factor a): implicated via orthology, IEA based on NIPBL (Hsa), Nipbl (Mmu)
- nipblb (NIPBL cohesin loading factor b): implicated via orthology, IEA based on NIPBL (Hsa), Nipbl (Mmu)

Disease: Cornelia de Lange syndrome 1
A Cornelia de Lange syndrome characterized by facial dysmorphism, including low anterior hairline, arched eyebrows, synophrys, anteverted nares, maxillary prognathism, long philtrum, thin lips, and 'carp' mouth, in association with prenatal and postnatal growth retardation, impaired intellectual development, and, in many cases, upper limb anomalies that has material basis in heterozygous mutation in the NIPBL gene, which encodes a component of the cohesin complex, on chromosome 5p13.
Identifier: DOID:0080505
Synonyms: CDLS1
Parent terms: is a autosomal dominant disease; is a Cornelia de Lange syndrome
